Organism: Homo sapiens
Source: Harmonizome dataset GO Molecular Function Annotations
Set type: molecular function
Association: gene-molecular function associations from curated gene annotations
Measurement: association by literature curation

Genes (27):
- ADA2 (adenosine deaminase 2)
- AGRN (agrin)
- CFH (complement factor H)
- COL5A1 (collagen type V alpha 1 chain)
- COL5A3 (collagen type V alpha 3 chain)
- COMP (cartilage oligomeric matrix protein)
- CTSB (cathepsin B)
- CTSK (cathepsin K)
- CTSL (cathepsin L)
- CTSS (cathepsin S)
- FCN2 (ficolin 2)
- FST (follistatin)
- GPC1 (glypican 1)
- GPC2 (glypican 2)
- GPC3 (glypican 3)
- GPC4 (glypican 4)
- GPC5 (glypican 5)
- GPC6 (glypican 6)
- HPSE2 (heparanase 2 (inactive))
- HRG (histidine rich glycoprotein)
- ITGAM (integrin subunit alpha M)
- LRRTM4 (leucine rich repeat transmembrane neuronal 4)
- NID1 (nidogen 1)
- SEMA5A (semaphorin 5A)
- SLIT1 (slit guidance ligand 1)
- SLIT2 (slit guidance ligand 2)
- THBS1 (thrombospondin 1)

Gene list: proteoglycan binding
Interacting selectively and non-covalently with a proteoglycan, any glycoprotein in which the carbohydrate units are glycosaminoglycans. (Gene Ontology, GO_0043394)
Link: http://amigo.geneontology.org/amigo/term/GO:0043394
